Organism: Homo sapiens
Source: Probes & Drugs

Targets (4):
- ALDH1A1 (aldehyde dehydrogenase 1 family member A1): biochemical pActivity 4.65
- LEF: biochemical pActivity 5.0
- NPSR1 (neuropeptide S receptor 1): biochemical pActivity 5.6
- RORC (RAR related orphan receptor C): biochemical pActivity 5.55

Compound: PD227688
